Organism: Canis lupus familiaris
Source: Gene Ontology annotations
Aspect: biological process
Evidence codes: IEA electronic annotation

Genes annotated directly (2):
- DSCC1: involved in, IEA
- NIPBL (NIPBL cohesin loading factor): involved in, IEA

GO term: maintenance of mitotic sister chromatid cohesion
The process in which the association between sister chromatids of a replicated chromosome is maintained as chromosomes condense, attach to the spindle in a bipolar orientation, and congress to the metaphase plate during a mitotic cell cycle.
Identifier: GO:0034088
Parent terms: is a maintenance of sister chromatid cohesion; part of mitotic sister chromatid cohesion
